# PD-L1+ Regulatory B cell, Skin, Melanoma

Organism: Homo sapiens
Source: CellMarker 2.0
Tissue: Skin
Condition: Melanoma

Marker genes (1):
- MS4A1 (membrane spanning 4-domains A1): reported as CD20; review (PMID 33193391)

Papers: Phenotypes, Functions, and Clinical Relevance of Regulatory B Cells in Cancer. Frontiers in immunology 2020 (PMID 33193391)
